Organism: Mus musculus
Source: Enrichr library ENCODE TF ChIP-seq 2015
Set type: target genes near binding peaks of a transcription factor in ChIP experiments
Resource: http://genome.ucsc.edu/ENCODE/downloads.html

Genes (1999):
Zfp52, Gpd2, Inpp5f, Usf1, Rps6ka4, Mvb12b, Gbp3, Hmgcll1, Vcam1, Itgb3, Tmem170b, Lrig2, Gm12250, Tnfaip3, Adam19, Tnfsf13b, Il1r2, Trim27, Klf13, Kremen2, Pcgf5, Ccr7, Mppe1, Rgp1, Ugt1a10,
H2-Oa, Niban1, Vapa, Rac2, Hspa1b, Tgif1, Calhm6, Mir5131, Krtap3-2, Ptpn11, Rinl, Hcst, Slc9a7, Acad9, Uhrf1, 5031425F14Rik, Ezr, Msn, Zbtb47, Dock8, Bnip1, 4930429B21Rik, N4bp3, Akr1b1, Wee1,
Zfp667, Cln5, Smpdl3a, Mafk, Synj1, Thbs3, Tigar, Mad1l1, Dusp16, Pot1b, Tasl2, Mybph, Sostdc1, Samd14, Anapc1, Dmpk, Apold1, Scamp2, Dvl3, Jmjd6, Zfp91, Gm15417, Macroh2a1, Gbp6, Pde1c,
Sh3pxd2b, Syngr3, Fbxl17, Etnppl, Tigit, Plbd2, Gm13375, Bcl2l11, Coprs, Lzts2, 4931402G19Rik, Nlrp1a, Tex14, Map4k3, A530088E08Rik, Zc3h12a, Rin3, Sack1g, Pglyrp2, Atp2a2, Rab10, Smpd3, Mbp, Prg2, Birc3, P2ry14,
Adamts10, Arhgap11a, Scd4, Zbtb10, Scrt2, Fam110a, Mink1, Smarcd1, Cflar, Stat5a, Gusb, Synpo, Zfp39, Hspa4l, Ehd3, Neurog3, Zfp53, Atp7b, Nap1l2, Wnt10b, Cercam, Airn, Vars1, Ifi211, 6530411M01Rik,
Mcfd2, Setd7, Ifi35, Mxra8, Abcc10, Rufy1, Tubb2a, Zbp1, 4930512B01Rik, Mir762, Taf4, Amz2, H2-M3, Jdp2, Sms, Fhip1b, Pou2af2, Cdk16, Mbnl1, Pard6g, Capsl, Spata6, Bbc3, A430090L17Rik, Ift140,
Adss1, Trim40, Trpd52l3, Dennd1b, Rasal3, Cd2, Sh2d1b1, Galc, Gbp4, Foxp4, Trim12c, Tnfsf8, St8sia5, Heg1, Ptprcap, Il23a, Defb2, Sash3, Nrp2, Rnf157, Esr1, Cep120, Sgsm2, Psmc3ip, Mta3,
Slc17a5, Phf11, Lbh, P2ry13, Ackr3, Plin3, Was, Cxcr4, Gm4278, Psmb9, Zfp472, Il27, Or52i2, Prr15, Mbd1, Abhd16a, Ccm2, Akt2, Ric1, Tent4a, Ccdc122, Slfn1, Nlrc4, Taf8, Rab20,
Erich1, Tlr6, Fsd1l, Rnf215, Rpl18a, Ikbke, Oaz2, Slc25a51, Gm3230, H2-Q7, Tlcd5, Tmem229b, Coa3, Dennd1c, Herc6, Zeb2os, Slfn3, Fcgr4, Cyb561d1, Mir1964, Ninl, Il9r, Limd2, Oas1b, Kif2a,
Hcls1, Perm1, Dusp4, Gm16576, AI467606, Pank4, Mtss1, Cdkl5, Igll1, Tspan5, Fbxl4, Dynlt1b, Nsf, Cnpy3, Gramd1b, Npy4r, Spag11a, Mtx1, Sun2, Malt1, Spib, Arl5a, Neat1, Plb1, Vpreb3,
Sema4c, H1f0, Ercc1, Sec24a, Arrb2, Ctse, Etv3, Armcx5, Ddx39b, Mex3d, Hmga1b, Rhoq, Ints6l, Pla2g4a, Il18rap, Dmrt1, Smim15, Ppp1r18, Nfatc2, Rab30, Zfp758, Gm8363, Armcx6, Entpd1, Or4c35,
Supt3, Gpr35, Tsen54, Homer3, Ptpmt1, Hspb7, P2ry10, D17H6S53E, Tbc1d5, Gimap5, Cyba, Mllt6, Fblim1, Ccn4, Vpreb1b, Fcgr3, Ddx3y, Fut2b, Zfp276, Grxcr1, Ccl3, Laptm5, Tnip1, Tlr7, Mir3060,
Mapk9, Glud1, Atp8b3, Cdk3, Ebi3, Tbc1d10c, Gsdmd, Cd79a, Tnfrsf8, Ndfip1, Mir1953, H2-DMb2, Mir24-2, Cdca4, Tasl, Psrc1, Dhrs3, H1f7, Mir9-2, Runx2, Tiam2, Mcoln2, Itga4, Ubr2, Meiob,
Lst1, Or6k8, Cst7, 6030468B19Rik, Clint1, St3gal6, H2-Eb2, A930003A15Rik, Klk4, 1700029M20Rik, Gprasp1, Gpr171, Echdc3, 2700099C18Rik, Rnls, Zc3h7b, Mir27a, Gm8439, H2-M5, Eif3j1, H1f10, Ehbp1, Neu1, Rlbp1, Cdkn1a,
Gpbp1, Abi3, Tnrc6c, Slc37a2, Fabp1, Atp6v0c-ps2, 2310005A03Rik, Spn, Trim12a, Mcoln3, Klrb1b, Mbtd1, Mir5129, Myadml2, Lamtor2, Plscr1, Gck, Map4k2, Gpr132, Cbr3, Acy1, Hdac1, Mov10, Ulk2, Ly9, Blm,
Ostf1, Tbl1x, Ptpn7, Calhm1, Kirrel2, Col6a5, Braf, Ccdc167, Ikzf3, I730030J21Rik, Irgm2, Chst3, Mir23a, Zmat3, Ccl12, Cln3, Fut1, Mir3471-1, Sgk3, Tubb5, Apbb1ip, Zfp532, Pla2g4b, Ctsc, Gm5544,
H2-K2, Lacc1, Pou2af1, Spata13, Serpina3i, Mef2a, Gbp7, Xpo5, Fscn1, Entpd5, A430005L14Rik, Gadd45a, Plpp1, Setd1b, Plp2, Atp13a3, Il6ra, Tnfsf14, Cyp2ab1, Leng9, Sh3bp5, Arhgap27os3, Hsp90ab1, Fmnl1, 2010016I18Rik,
A230028O05Rik, Pelp1, Clic5, Tulp4, Fyco1, AI118078, Kynu, Stard5, Fes, Hsd17b11, Pcyt1b, Rnf180, A630072M18Rik, Msrb1, Tlr11, Cela1, Enc1, B4galnt1, Hmgn3, Prkcd, Kif23, Eif4e3, Ier3, Ltbp1, Mir713,
Tubb3, Wiz, Plcg2, Arhgap15, Bhlha15, Gpr68, Slc16a1, 4930546K05Rik, 4931406H21Rik, Myh13, Stxbp5l, Cilp2, Odaph, Zfp119b, Il4i1, Nfya, Cst3, Or7e176, Tlr3, Pgghg, Msh5, 0610040F04Rik, Zfp280d, Aga, Gcsam,
Trim56, Slc39a7, Fam117a, Telo2, Ccr1l1, Synb, Pik3c2b, Wdfy4, Niban2, Cass4, Abi2, Gm1647, Hcfc2, Igfbp2, Fmn2, Gk, Iqgap3, Galnt14, Tmem198b, Mir155, Ptprc, Pik3r5, Xiap, 2010204K13Rik, Nfkbia,
Sec16b, Ehd1, Nuak1, Igfals, Rhoh, Lix1l, Tbcc, Capzb, Snx9, Dlx4os, Zfp740, Blnk, Fam131a, 9430038I01Rik, Vps54, Abtb3, Socs1, Ppp1r11, Cnpy1, Gm13544, Mir1938, Tug1, Sgk2, Gngt2, Gm14137,
Magi3, Dlat, Zfp598, Wtap, AA414768, Cyp2c37, Mzb1, Zkscan6, Csn3, 4930473O22Rik, Mettl6, Gba2, Zdhhc13, Gbp2, Npsr1, Tubg2, Plekhg3, Fads6, Zbtb14, Ets1, Igtp, Macir, Tmem100, S1pr1, Ifrd1,
Atp2a3, Dlx4, 1700096J18Rik, Itgb1bp1, Cxcr5, Gadd45b, Pdha1, Tyrobp, Wnt10a, Ugt1a6a, Ptch1, Slc14a1, Slc35d1, Fam124b, Nrf1, 9530082P21Rik, Mir22, Pknox1, Rbbp7, Gbp5, Cltb, Cdkl4, Plcl2, Tlr2, Phf11b,
Traf3ip2, Ap1s3, Scaf8, Ugdh, Mir3074-2, Mllt10, Cfi, A330041J22Rik, Pigf, Bmx, Traf3ip3, BC064078, Fndc7, Ier2, Chd7, Soat1, Vgll4, Ccnd3, Polm, Zfp51, Rp2, Ppfia4, Abcf1, Sepsecs, Ccr4,
Ifi203, Bcl2a1a, Cd320, Ccr5, Il4ra, Kdm5d, Polr1has, Aars2, Srm, Pik3ap1, Gsto1, Gm7854, Zfp229, Pdk3, Cybb, Prnd, Atrnl1, Itpripl1, Gpat3, Adgrg5, Lrp10, Shisal2b, Cd5, Niban3, Glp1r,
Dagla, Ppp1r15b, Mir223hg, Itfg1, Slc6a9, Lclat1, Osbpl8, Gm5577, Ubald2, Syce1l, Zfp219, Pbx2, C78339, Slc17a9, 4930406D18Rik, 1700064M15Rik, 5031434O11Rik, Gtpbp2, Pdlim1, Dennd3, Abca3, Dclre1c, Nr1d1, Mir210, Atg2a,
Vps45, Vps26a, Wnt11, Zfp563, Mir148a, Nkg7, Mef2d, Bend3, Ifnlr1, Ptpn4, Rcn1, Txn1, Pde7a, Rchy1, Galnt6, Pgp, Fam13b, Tas1r1, Slc25a37, Mir3100, A930007I19Rik, Srd5a3, Ppfibp1, Cd37, Wipi1,
H2-K1, Bcor, Pstpip2, Myl12b, Otud1, Stx6, P2ry10b, Zfp943, Runx1, Smg1, 3830408C21Rik, A930024E05Rik, Lgalsl, Stox2, 1700105P06Rik, E2f7, Ctdsp2, Ssh1, Adh5, Spr, Serpina3f, Ipo5, Scarb1, Caskin2, Ak5,
Tmtc4, Cd300a, Fbxw4, Snx30, Cnp, Ptpn1, Btbd9, Jakmip1, Zscan29, Sympk, Aig1, Rlim, Slc35e4, Tapbp, Ap2a2, Snx32, Hpse, Sorl1, Rnps1, Crygd, Ms4a7, Rap1b, Rab11fip3, Zfp428, Man2b2,
H2-D1, Psmb8, Il10rb, Dnajc25, Denr, Elmo1, Prkce, Usp9x, Pgs1, Slfn5, Cyp4f41-ps, Dhx16, Sertad2, Polr3g, Brd7, Kctd12, Cep68, Map3k1, Ppp1r21, Sos1, Llgl1, Ttbk2, Chit1, Ktn1, 1700001K23Rik,
Or4e2, Lrrc63, Platr10, Arhgap22, Gem, Trim55, 1810034E14Rik, Slc72a1, Pea15a, Socs3, Gm9958, Il21, Dennd4b, Cyrib, Smad3, Orai3, Atl1, Brd2, Gm11346, Xaf1, 9130209A04Rik, Bbs7, Kras, Elf4, Chid1,
Srsf3, Tle3, Bcar3, Clec4a1, Lxn, Fnip1, 1500015A07Rik, Gfi1b, Hes3, 1810062G17Rik, Tnni2, Btnl2, Mtmr14, Mex3b, Tvp23b, Hsd17b2, Tnfaip8l1, Ccrl2, Ncf1, Zfp300, Gpr19, Stat1, Ttc27, Gm19897, Rnf31,
Pkn3, Snapin, Dubr, Dnajc14, Ksr2, 4930578M01Rik, Unc93b1, H2-DMa, Hivep3, 4833418N02Rik, Sla2, Gm17745, Pip4p1, Elob, Zbtb46, Fam76a, Eif3k, Arid4b, Ubtf, Fgf1, Trp53inp2, Prss43, Tbc1d8, U2af1, Wdr41,
Mospd3, Pank3, Tnfsf15, Pepd, 5830428M24Rik, Fbh1, Cdc42ep3, Tmem164, Bid, Inafm2, Edn3, Map4k5, Il5ra, Atp6v0c, Kdm6b, D330041H03Rik, Slfn8, Blk, Jade2, Ncald, Ptafr, Poglut2, Optn, Mir3971, Psme1,
Mblac2, Mir5132, Sik1, Gnb3, Abca6, Prkab1, Ptgfr, 4930563M20Rik, Nle1, Colgalt1, Cpeb4, Arhgap35, Yju2, Fgd2, Antkmt, 4930449E18Rik, Gm10389, Isg20, Mir1931, Eps15, 4933404K08Rik, Jak3, Fas, D930048N14Rik, Bcl10,
Tmem60, Mx2, Dusp5, Klc1, Cyria, Fance, Arhgef6, Alg11, Ldha, Nlrp1b, Nostrin, Cxcr3, Fah, Ptprs, Trp53i13, Med15, Tmem79, Arhgap24, Tap1, Bcam, Tmprss11g, Slc7a1, Pip4p2, Sigmar1, Gabpb2,
Ppp1ca, Nucb2, Hmga1, Suco, Lpcat2b, Pcbp4, Epor, Paip2b, Madcam1, Ibtk, Lag3, 2310040G24Rik, Cahm, Atad1, Haao, Ginm1, Ifit1bl2, Creb5, Mir3102, Zfp710, Angptl4, Ly86, C1qb, Cd300lf, AI846148,
Wfdc21, Gm6634, Hps6, Slc12a6, Gm10432, Slc39a13, S100a10, Erp29, Fahd1, MARC2, Carmil3, Zfp652os, A4galt, Sars1, Gna13, Itprid2, Nmrk1, Erbin, Zfp1006, Cfp, Spin1, Map3k4, Mxd4, 2210414B05Rik, Rad51c,
Snai3, Atxn7, Zbtb32, Dennd2c, Vegfa, Itgb1, Mak, Stau2, Ccl22, Adat2, Gbp8, Bst1, Rxrb, Gm5431, N4bp2l1, Mrpl17, Ypel4, Tmc8, Cd79b, Tgfbr2, Immp2l, Or4f60, Treml6, Pold1, 6720468P15Rik,
Nek9, Sanbr, Egln2, 4930404I05Rik, Ctps2, Lpar2, Acsm2, Gnat1, Dcaf5, Tec, Ctnnbip1, Panx1, Mcrip1, Tnrc6a, 1600002D24Rik, Gng2, Cfap206, 4930542C21Rik, 4930554C24Rik, Clca1, Usp49, Lat2, Ccl17, Zfp942, Rnf216,
Znhit3, Slamf9, Hectd4, Cxcl5, Ssh2, Aldoa, Eno2, Uso1, Dennd4a, Hyal3, Sh3yl1, Bloc1s2, Paqr7, P2rx4, Stk24, Il10ra, Usp44, Atp6v0e, Plekhb1, Thsd1, Bltp3b, Zfp395, Tmsb4x, Dock2, Fcgr2b,
Tceal9, Odad4, Adnp, Tubgcp2, Cmtr1, Sgcd, Pold4, Crtc2, Ccr9, Wrnip1, Btla, Oas1c, Zfp62, Nfkbie, Lpar6, Hspa12b, Gpr18, Aldh3b1, Ggn, Atn1, Ddit4l, H2-Ea, Ctsz, Tmt1a, Or9q1,
Lgals8, Rsph3a, Gm5464, Ticam2, Sapcd1, BC035044, Acox3, Zbtb7b, Treml2, Znrf2, Nrros, Glt28d2, Calm2, Dhx40, Srsf9, Pamr1, Bpgm, Psmd11, Gm1965, Mocos, Pgls, Exoc3l, Nr4a2, 2210408F21Rik, Tbl1xr1,
Irag2, Arhgef4, Siah1a, Hoxa1, Cad, Ptpra, Il2rg, Oasl2, Rnasel, Npepps, Pom121, Mdm2, Klhdc3, Reep5, Btnl1, Acp1, Hectd1, Crk, Tlr12, Birc5, 4930405A21Rik, Apex2, Stx11, Sema7a, Polr1h,
Cpsf3, Fndc3a, Hc, Ube2v1, Cplx2, Rac1, Bclaf3, Tmem268, Kat2b, Ptprj, Nrarp, Il15, Tlr4, Gm16675, Bmi1, Spaca9, Pak4, Arhgap30, Ebf1, Pex7, Anxa5, Zfp983, Gm15987, 5430437J10Rik, Nmrk2,
Pik3r1, Ddhd1, Ctxn3, Napsa, Gne, Furin, Pml, Lrrc32, Ptprv, Flt4, Wdr43, Fam89a, Zfp945, Mab21l3, Gfi1, Itih5, Atp2b1, Dok3, Id2, Mob3a, Tada1, Gm15133, Sod2, Msh6, Gna15,
Mir1947, Rapgef6, Glipr1, Gm5523, Casp4, Pak3, Cd86, Msi2, Icosl, Ywhag, Lax1, Aff3, Vps25, A430093F15Rik, Hvcn1, Noxa1, Jpt2, Trim44, Lcp1, Mea1, Gm7334, Capg, Sgo1, 1700003F12Rik, Hsd11b1,
Platr7, Plgrkt, Srek1ip1, Il12rb1, Ifngr2, Rnase6, Map3k5, Stard13, Pira6, Metap1, Impdh1, Cysltr1, Lmf1, AI607873, Gm5547, Mir374c, T2, Dtx3l, Scimp, Zfp944, Lpxn, Slfn2, Mxi1, Atp7a, Matn1,
Actr2, Cd99l2, Gm10804, Gramd1a, Nfkb2, Dusp1, Itgal, Dpysl2, Rbpj, Sting1, Ly96, Dync2li1, Cd274, Cd82, Prkcg, Izumo4, Trim65, Gtf2i, Ccdc88b, Ubr5, Morc2a, Cd70, Chmp2b, Arhgef2, Mir1839,
Iqgap2, Ifi204, Inip, Pfkfb3, Gprc5a, Zfp593, Cpsf7, Trerf1, Tank, Arhgef28, Pik3cg, Med12, Cngb3, Olfm4, Apoe, Myo1c, Ifit1bl1, Gpsm3, Tgfb3, Rgs9, Sbf2, H2-Q9, Cd38, Ncf4, Rcsd1,
Arf6, Srsf7, RAB1, Ptbp3, Fam98a, Spty2d1, Or6ae1, Dctpp1, Adamts13, Pabpc1, Abcc6, Ppp1r16b, Sh2d2a, Pura, Arhgap21, Mllt11, E130215H24Rik, Fgf9, AU019990, Fcer2a, Kcnmb3, 4921531C22Rik, Rap2c, Zbtb18, Frmd6,
Slc2a6, Csf2rb, Tuba4a, Prpsap1, Gm5122, Bex6, Smu1, Grpel2, Nox1, Mnt, Neurl3, Gpm6a, Itgax, Zfp653, Trappc10, Rps10, Smurf1, Clec12a, Cchcr1, Sesn2, Defb1, Adam2, Agfg2, Ccdc171, Glo1,
Gm20735, Tysnd1, Tprn, Xirp1, Retreg1, Picalm, Shld2, Alkbh3os1, LOC100503496, Tas2r138, Zfand3, Diablo, Jak2, 4930444M15Rik, Arid1b, Cd74, Tbc1d1, Cd72, Sh3tc1, Tnf, Zfp456, Morrbid, Pter, Gm12522, Fbxo30,
Mospd1, Cables2, Ccl1, Tap2, Rgs18, Emp1, Crppa, Cmpk2, Cd8b1, Hagh, Ifih1, Casp1, Trim25, Rnf183, Smim3, Gramd2a, Atg16l2, Ints12, Nsd2, Oosp1, Gbp9, Rhobtb2, Spast, Csf1, Serpina3g,
Litaf, Siglecg, Mir212, Susd3, Gm1976, Arhgap4, Hdac8, Nadk, Ldb1, Slc25a45, Egr2, Acot9, Paip1, Cabcoco1, Abra, Gipc3, Gpr55, Chrnb1, Eif3j2, Pgam2, Il12rb2, Camk1d, Zfp318, Galns, Dusp28,
Cyp46a1, Ifit1, Clk3, Batf3, Alpl, Itpkb, Pde3b, Etohd2, Cdhr5, Pld4, Bcl2a1d, 4930428O21Rik, Slc36a1os, Atxn3, Irgc, Eml4, Hmg20a, Sdc4, Gm5069, Nqo2, Stat2, Tmem17, Ugt1a7c, Vamp3, Thap6,
Oard1, Cyfip2, Itgav, Uty, Marchf5, Atf3, Rgs14, Myo1f, Dtd1, Ttc39c, 4933432I03Rik, Zfp384, Ndufv3, Cd48, Sumo1, Stat3, Akap19, Rbm6, Gm15708, Mir374b, Nfrkb, Gm4861, Tgfbr1, 4933406I18Rik, Trp53cor1,
Trappc2l, Rab8b, Gm21057, Gm6682, Nrm, Gzma, Kansl1l, Ypel3, Ell3, Lrrc28, C1galt1, Mt2, Birc6, Havcr2, Pgap6, Dynlt4, Sp140l2, Kctd11, Rpl7l1, Itpr2, Rad52, Vax2, Cmtm7, Cd40lg, Zfp511,
Bnip3, Gstm1, Ttpal, Khnyn, H2-Ab1, Rrad, Icam1, Prss34, Irf2, Cpne2, 2310010J17Rik, Rbm47, Derl3, Pdxk-ps, Tlnrd1, Pkp3, Ppm1m, Rftn2, Crim1, 1700066B17Rik, Rab31, BC017643, Csgalnact1, Ranbp3l, Gm6644,
Sec24d, Rasa3, Rbm43, Nfkbiz, Mettl4, Ggps1, Spag9, Zfp811, Ctss, Phtf2, Nrl, Creb3l1, Zpbp2, Milr1, Sspo, Prkcb, Anxa11, Ankk1, Phka1, Aif1, Rngtt, Jun, Washc4, Rab11b, Dapp1,
Arap1, Ifngr1, Il6st, Nt5dc3, D16Ertd472e, Chpt1, Cdc42ep4, Vat1, Cnr2, Samd9l, Dtymk, Brpf3, H2-T24, Spi1, 1700030A11Rik, Olfm2, Irf5, Tbc1d24, Tut4, Ccdc80, Trim9, Plekhh3, Cul7, Ip6k3, Myl12a,
Slc39a8, Tlr9, Zfp296, Gm10785, Camk2a, Zcchc13, Atp6ap2, Clic1, Slc25a14, Fcrla, Fcrl1, Nemp2, Uqcc2, Mir5130, Bmpr2, Pltp, SIGLEC5, Agmo, E2f1, Card11, Zfp821, Socs5, H1f8, Sox15, Irf7, Ttyh3,
4930556M19Rik, Gpr174, 2310061I04Rik, Gatm, Tmem222, Slc35b2, 2810454H06Rik, AV039307, Mir704, Ly75, Atoh8, Rsph3b, Inpp5d, Cdkl1, Lyl1, Dag1, Ccdc180, Fxyd5, Mpp4, Cyp2d10, A630019I02Rik, Hpgds, Rb1cc1, Nup54, Nos2,
Lime1, Dhrs13, Sh3kbp1, Dmtn, Hyal1, Phkb, Cdc42se1, Reep2, Mir5113, Ubl7, Agpat4, 4930417O22Rik, Pik3r6, Serpine2, Cd96, Gm10768, Hpcal1, Dtna, 1300002E11Rik, C1qtnf1, Tnfrsf1b, Il17ra, Ppp1r1c, Aven, H2-L,
Anln, Ube2l6, Tvp23a, 4933439K11Rik, Serhl, Etv1, Masp2, Btc, Ankrd33b, Cd300ld3, Ttc7, Mrgpre, Slfn10, 3300005D01Rik, Serinc3, Cmas, Xrcc5, Pard3b, Mir1932, Tubgcp4, E530011L22Rik, Zfp81, Akr1c14, Nfkb1, Gns,
Csf2rb2, Wdr81, Cep72, Prkx, Abcc1, Dtnb, Ahr, Rnase2b, Cenpv, C030034I22Rik, Prkrip1, Ckap2, Gm11944, Gtf2a1, Vezf1, Nup160, Psme2, Cdsn, Itm2c, Tmem273, Bltp1, Crebrf, Trip11, Atp8a1, Slamf8,
Cldn4, Tmem106a, Aspa, Kcnk10, Gm11110, Cyp4f17, Uba7, Ddx11, Sh2d3c, Pim1, Ltb, Cd69, Pdzd2, Ms4a1, Slc25a10, Map3k8, Tubb2b, Donson, Plcg1, Arhgap25, AU040972, Kbtbd11, Cdk14, Pik3cd, Phlda3,
Rrp1, Zfp423, Plek, Isca1, Cav2, Plaat3, Adck1, AI504432, Srrm2, Ifi30, 4930523C07Rik, Ptpn3, Mical1, Mapk6, Arid5a, Mir5135, Pgpep1l, Ddr1, Rgl2, 4930583K01Rik, Stk40, Pkd1, Ing5, Cd83, Pex2,
Sytl1, Fchsd2, Spta1, H2-Eb1, Vax2os, Cdc14a, Rph3a, Fam107b, Sbk1, Smim43, Tex10, Lta, Dusp22, 4732491K20Rik, Ido1, F2r, Mirt1, Klri2, Eaf1, Treml4, Kcnn4, Fgd3, Trim16, Cks2, Ankub1,
Gm19510, Prrc2a, Apcs, Slc67a1, Cacnb4, Syne2, Rwdd3, Gm9920, Ccnd2, Snx11, H2-Aa, 9030404E10Rik, Plcb2, Cntrl, Prr12, Igf1r, Ank2, Acsl6, Lgals1, Bst2, Cd28, Akr1b10, Ube2e3, Dio1, Gm5086,
St7, Tnrc18, Il2ra, Cnot8, E030011O05Rik, Gstcd, Snx13, Ergic1, Ccdc88a, Erc1, 4930594C11Rik, BC028528, Agpat1, Mpc1, Gabbr1, Pex3, Nek8, Epsti1, Mdc1, Pla1a, Batf, Npm3-ps1, Rnf8, Mlec, Mad2l1bp,
Polh, Men1, Rabep1, Fzd5, Parp9, Ctla4, Decr2, 4632427E13Rik, Cd68, Mettl23, Jtb, Efna2, 1700027J07Rik, Vps9d1, Kat6a, Gapt, Btk, Sp140l1, Qsox2, Snx6, Gadd45g, Tlr5, Il4, F11r, Ninj1,
Trim31, Phf11a, Ucp2, Clic4, Def6, Taldo1, Map3k13, Tmem184b, Tpm4, Traf4, Igsf9, Zfp13, 1700044K03Rik, Creb3l2, Ctsh, Gm7367, H2az1, Pycr2, Aff1, Ywhah, Dennd2b, Rassf7, Matcap1, Vim, Cstf2,
Rhbdf1, Slamf6, Mx1, Gm2848, Glipr2, Casp9, Pfkp, Rhob, Pdgfc, Afg3l1, Gpr157, Rai14, Slc22a15, Speer9-ps1, Axin1, Notch1, Myh9, Or5k8, Plekhm1, Adhfe1, Serpinb9, Actn4, Fbxo36, Altre, Zfp593os,
Gbp10, Irf1, Cd40, Atp6v0a1, Inf2, Cript, Ca12, Atf6, Me1, Btg3, Ppm1a, H2-Q4, Ptk2, Nol9, Tmem154, Atl2, Dock11, U05342, Syt17, Sh2b3, Traf1, Dmac2l, Gm4262, Ankrd40, Reps1,
Carhsp1, Itpr3, Chmp1b2, Ftdc2, Gypc, Tpm3, Rpl39l, Apobr, Trp53tg5, 9330175E14Rik, Nudt18, Map4k1, Siah3, Zfp3, 4933433G15Rik, Coro7, Rnf103, Dlk2, Sdhaf2, P2ry12, Nnt, Akap10, Rps3a1, Dsg2, Ssc5d,
Zkscan1, Dnah17, Arhgef1, Tmem42, Amer1, Usp6nl, G530011O06Rik, Nradd, L2hgdh, Eppk1, Phlda1, Flot1, Dnase1l3, Cxcl10, Washc1, 4930542D17Rik, Gja1, Wfs1, Mir421, 5730460C07Rik, Arl11, A930015D03Rik, Hgh1, Cd2ap, Ccr1,
Ankrd55, Gse1, Avpi1, Ankrd17, Ankrd16, Snx8, Ppp1r2, Ndufs6, Zdhhc20, Rhog, Bcl7c, Bin3, Ca13, Chst11, Gja4, Srpk1, Pkmyt1, Myef2l, Phf11d, Zfp946, Emp3, Gm15401, Vav1, Mir132, Prrg4,
Hip1r, Btbd19, Psd4, E230016M11Rik, Lemd3, Tmem119, Tnfsf9, Ccdc61, P2rx1, Tespa1, Hmox1, Esyt3, Flt3, Mog, Hfe, Apobec1, Scpep1, Tmem192, Ppfibp2, Etv6, Arih2, Snai1, Itgam, Ccdc134, Manba,
Pacsin1, Srpk3, Bank1, Zpbp, Ryr3, Ccr6, Selplg, Mtch1, Xrn2, Serinc5, Mpeg1, Zfp54, Anxa3, Gm3716, Acta2, Bhlhe40, 5730403I07Rik, Tcf19, Epcam, Gm2447, Ntn1

Set: EP300 CH12.LX mm9
